Organism: Homo sapiens
Source: Harmonizome dataset GO Biological Process Annotations 2025
Set type: biological process
Association: gene-biological process associations from curated gene annotations
Measurement: association by literature curation

Genes (28):
- SLC13A3 (solute carrier family 13 member 3)
- GJA1 (gap junction protein alpha 1)
- GIPC1 (GIPC PDZ domain containing family member 1)
- FOLR3 (folate receptor gamma)
- SLC1A3 (solute carrier family 1 member 3)
- SLC22A7 (solute carrier family 22 member 7)
- SLC26A1 (solute carrier family 26 member 1)
- SLC26A8 (solute carrier family 26 member 8)
- SLC13A5 (solute carrier family 13 member 5)
- FOLR2 (folate receptor beta)
- SLC13A2 (solute carrier family 13 member 2)
- UCP2 (uncoupling protein 2)
- ABCC2 (ATP binding cassette subfamily C member 2)
- SLC17A8 (solute carrier family 17 member 8)
- BEST1 (bestrophin 1)
- SLC1A7 (solute carrier family 1 member 7)
- KCNK2 (potassium two pore domain channel subfamily K member 2)
- SLC17A6 (solute carrier family 17 member 6)
- SLC25A10 (solute carrier family 25 member 10)
- SLC26A11 (solute carrier family 26 member 11)
- SLC46A1 (solute carrier family 46 member 1)
- SLC26A7 (solute carrier family 26 member 7)
- PDPN (podoplanin)
- SLC19A1 (solute carrier family 19 member 1)
- SLC26A6 (solute carrier family 26 member 6)
- KCNK1 (potassium two pore domain channel subfamily K member 1)
- SLC1A1 (solute carrier family 1 member 1)
- SLC22A6 (solute carrier family 22 member 6)

Set: dicarboxylic acid transport
The directed movement of dicarboxylic acids into, out of or within a cell, or between cells, by means of some agent such as a transporter or pore. (Gene Ontology, GO_0006835)
Link: http://amigo.geneontology.org/amigo/term/GO:0006835
